# ZNF785 (zinc finger protein 785)

Organism: Homo sapiens
Source: ChEA3 tissue library, colon
Content: genes co-expressed with the factor in samples of this tissue

Co-expressed genes (300):
ALG14, TPTEP1, TCEANC2, CHST12, HINFP, SCAND2P, FRRS1L, ZNF891, FAM153B, ZNF774, CYP17A1, HYKK, C2orf92, EFHC1, FAM221A, ZNF383, SLC25A45, INO80C, HERC2P4, PGBD4, ALG11, C12orf76, SSTR2, MTRFR, MPLKIP,
CNKSR3, KIF6, ZNF345, USP8, XKR5, RP11-454P7.3, PAAF1, POLR2J3, ZNF19, TSPAN10, PCBD2, SLC27A5, HNRNPA1P54, CCDC144BP, ZNF382, ZNF568, FAM153CP, RP5-1000K24.2, CCDC30, CATSPERG, LINC00680, NANOG, DRC8, ZNF814, KLRD1,
CTD-3105H18.18, CRYBB2P1, FAM228B, ZDHHC15, CYP4F8, GTF2IP7, TOGARAM2, OLA1P3, CCDC122, LIN28A, SFXN2, SLFN12L, TRMT9B, MCF2L2, FAM47E, RP11-58E21.1, ZNF605, RRN3P3, RP3-449O17.1, CFAP92, OPA3, ZNF626, NPFFR1, POLR1HASP, ZNF554,
NDUFV3, ZNF445, SLC35E3, SAG, NOS2P3, RP11-586D19.1, RP1-274L7.4, ZNF26, PKD1L2, ACKR2, CACNA1A, SLC47A1, CLN5, ZNF583, HTN1, FYB2, LDHAL6CP, KIR3DX1, DDX25, CFLAR, FTO, KIAA2012, APOL4, MDM4, SZT2,
KCNB1, DMAC2L, ZNF850, MGAT4C, LRCH3, ADAM32, CDH7, PXMP4, OPRM1, EFCAB6, SRARP, KCTD19, CTD-2554C21.2, SLC7A14, SCRG1, PCDHA4, SVOP, CYB5R4, KCNV1, ZNF480, ZNF506, CCDC144A, ERVW-1, WTIP, CYB5R5,
ZNF527, ZNF835, SHISA9, CTD-2311M21.2, SLITRK5, INTU, SLC25A16, MRPS17P1, TCF23, L3MBTL4, FGF13, ZC3H11D, ATXN3, TERB1, ZSCAN30, EFCAB12, CFAP251, WHAMMP3, CNDP1, FBXO40, SPATA6L, TPTE2P2, ZNF726, GALR1, SEC14L6,
OR7D2, TMEM116, ADGRD2, AP1M1, ZNF611, ZNF396, LLNLF-187D8.1, C2orf81, ZBTB8B, INPP5B, RP11-382D8.5, ZNF419, ABHD1, ANKRD20A5P, CFAP221, KYNU, UNC80, PARP15, FBXO48, ZNF493, PDE11A, SV2C, TTC34, CCDC157, IZUMO2,
MAGI2, AK9, AP006285.1, AP006285.2, CCDC125, ZYG11A, RP11-169L17.3, POTEC, TTC6, ZNF793, MPV17L, ZNF675, CCL16, HYDIN, SCLY, TMEM192, SERTAD4BP, ZNF99, YWHAQP5, YIPF4, PPP5D1P, SULT1C5P, MYLK3, CTCFL, RP11-307A17.2,
RP11-111M22.2, ZKSCAN3, MR1, CRX, SPEF2, TEX9, TCTN1, CFAP69, ATP5F1AP10, ASB3, FAM241A, COG8, PLEKHD1, ACBD7, SPTLC3, NKAP, ANKRD20A3P, GLIPR1L2, CPAMD8, CYP46A1, PKD2L2, PDE4DIP, AP4S1, ADCY2, MOBP,
TTC7B, SCN1A, FBXO15, ZNF385C, STRC, ZNF471, KCNA7, L2HGDH, ANKRD30BP2, ST8SIA5, TMEM213, EPPIN, SLC1A6, MTO1, AC110926.4, ZNF571, CIMIP5, C12orf60, AC156455.2, SFTPB, GLB1L3, RP5-1063M23.3, RP11-551L14.4, AC008132.13, WDR31,
ORC4, FOXL2NB, AC008072.1, CATIP, ZNF573, PRDM14, MAS1, WDPCP, RPS6KA5, MORN3, ZNF321P, TRIM73, MEIOC, CATSPER2, DYNAP, ANKRD30A, FAM227A, ZFP42, BX004987.1, ZNF791, CCDC90B, PRND, GOLGA8IP, BSND, MACROD2,
SLC13A4, CACNB4, RHD, SHISAL2A, RGSL1, NYAP2, PCDH15, RP11-74M13.4, AP002962.1, ASPA, CRYZL1, CYP1A2, TNFRSF9, ZNF765, INSL6, ZNF426, ANKRD18B, GPR137C, PPP2R2B, RP11-507M3.1, SRD5A1, ZNF716, UTS2B, RNF125, TMEM78
